ZC3H14 human tf ARCHS4 coexpression
Homo sapiens, Enrichr library ARCHS4 TFs Coexp

Set type: genes whose expression correlates most with the named gene across public RNA-seq samples
Resource: http://amp.pharm.mssm.edu/archs4

Genes (299):
CEP43, ZNF471, CYSLTR1, EFCAB12, TRAPPC3L, IGFL4, SSTR2, N4BP2L2, EIF4E, SLC27A5, TTC7B, ZNF37A, PXMP4, ZFP82, ZNF382, RGPD6, SLC60A2, FOXL2NB, SFT2D2, ARHGEF9, TPH2, XKR9, CDKL5, ORC6, NEDD4,
TMEM212, ERVW-1, LINC02210, PHACTR4, ZNF788P, ZBTB8A, EFHC1, GABPB2, TMEM106B, ZNF616, NHLRC2, DNAH14, CA5A, ZNF445, DNAJC10, SLC22A25, ITSN1, NXNL2, ZNF268, EFCAB3, CPLANE1, DPY19L2P2, TEX9, XRCC2, FRK,
PDE4C, STK33, AMMECR1, BLOC1S6, GATAD1, HNRNPA1P54, HERC2P5, TTC3P1, DCDC1, RP11-749H20.3, FTO, NAA25, RP11-608O8.2, ARHGAP28, AL023806.1, MRPL42, AC063976.7, LINC02898, PEX13, KIR3DX1, AFG2A, ZDHHC15, ZNF793, ZNF347, ZNF431,
RP11-390G14.1, MDM4, HOOK3, ZNF850, RNFT2, C2CD3, SRD5A1, ACBD7, RBM28, DYNAP, STXBP4, BAZ2B, RPAP2, SFXN2, PDE12, ADAMTSL3, ATXN2, RP11-124L9.2, SLC9A4, OLA1P3, SCAI, ODF2L, ZNF713, P2RY12, SPTLC3,
ZNF8, ZNF556, MBD5, ZNF470, GSG1, CPSF2, ZNF480, XPNPEP3, EXOSC6, ZBTB8B, ZNF714, CCDC169, CYP46A1, USP33, MGAT4C, ACOT11, MYLK3, RNF146, MTCYBP7, CFAP69, EPB41L4A, HELB, ALDH7A1, CBR4, ESCO2,
FAM221A, ZNF780A, USP8, GADL1, GLB1L3, MIPOL1, SKIDA1, MSH6, ZSCAN30, B4GALT4, AGO3, ADAM32, RPP14, MYEF2, PLEKHA1, FAM177A1, PCNX4, RO60, ATXN3, KCNB1, TMEM192, FAM241A, TMEM182, ZNF273, WDPCP,
CLN5, CCDC150, BTF3L4, LDHAL6CP, IQANK1, NPAP1, CCDC90B, ZNF814, HAT1, KCNV1, RP11-484L7.2, CFAP54, RPS6KA5, CSE1L, SPC25, CBX5, ZNF620, ZNF774, TBC1D8B, CCT6B, HACD3, RP11-307A17.2, KIAA1328, SHISA9, TCTN1,
OTUD7B, MTRFR, CNR2, DMAC2L, BMPR1A, MTAP, SLC35E3, RP11-111M22.2, SRP9, PKD1L2, SUMO2, NPFFR1, SLC25A16, ATP9B, AKR1B15, SUPT16H, KPNA5, MPLKIP, ZNF891, LYPD5, KANSL1L, MCF2L2, FAM153CP, ALG11, ZC3H11D,
NOPCHAP1, AC008072.1, TBCK, OR5P1P, MTND4P24, LPAL2, ZNF483, GYG2P1, GPR137C, ZNF43, PUS7L, INTU, HDAC2, ABI2, ZNF589, SIMC1, ASTN2, RP11-47I22.4, ZYG11A, CYP3A5, ZMYM1, TTC34, USP49, WTIP, POLN,
C4orf36, AP4S1, WDR17, CCDC125, IFT81, CHD7, PCDHA4, KSR2, ZNF462, PEAK1, RP11-646I6.3, SPRYD4, DNTTIP2, CTB-159G17.3, CXADR, SHPRH, INO80C, FBXO15, GSTO2, RP11-536C10.3, SMAD2, RP5-1000K24.2, HTN1, FAM228B, CNKSR3,
KATNAL1, GEMIN6, RASEF, CCDC144A, RP11-455G16.1, MMS22L, SPATA6L, KLF8, YIPF4, MTRNR2L12, HSPA4L, TCAF2, CYB5R5, TJP1, TMEM116, RP11-74M13.4, SULT1B1, ASB3, POTEC, PTGR2, ZNF383, METTL6, FGF13, MORC4, ZNF37BP,
ZNF493, FSIP2, RP11-153M7.3, GNRHR2, PAAF1, TOGARAM2, FER, ORC4, KIF6, TIGD1, ZNF670-ZNF695, CCDC122, RANBP17, MTND2P16, MAPKAPK5, ZNF506, GPR152, ZNF320, CAPS2, ZNF26, HERC2P8, TOR1AIP2, METTL2B, HLA-L
